Organism: Caenorhabditis elegans
Source: WormEnrichr library GO Biological Process AutoRIF Predicted zscore
Set type: genes predicted for the term from their co-expression with genes already linked to it

Genes (200):
ifta-2, B0198.3, scpl-3, fmil-1, F11D5.1, max-1, chts-1, che-13, tol-1, C29H12.6, tbx-2, clc-6, atf-2, ceh-22, cls-3, dma-1, F07A5.4, gogo-1, F53C3.5, rhgf-2, arrd-15, cutl-26, calf-1, F33G12.6, C44H9.7,
dyf-18, osm-12, jmjd-3.1, C14A11.2, F14B4.1, ceh-34, dyf-13, ast-1, acy-1, F13E9.11, magi-1, lrch-1, lin-17, syg-1, ttbk-7, del-2, ldb-1, nab-1, ZK512.1, syd-9, dmd-4, Y43F8C.3, F10E7.9, frm-3, vab-3,
set-19, sfrp-1, ric-19, dmd-5, lim-7, unc-115, nphp-1, nhr-56, unc-86, mks-3, Y64G10A.7, ceh-45, arl-3, hst-3.2, jip-1, bkip-1, rgs-1, set-20, plx-2, nep-16, fax-1, rig-5, ptrg-1, cpna-5, ttyh-1,
cam-1, ces-1, unc-14, unc-6, lntl-1, aat-3, zag-1, bbs-9, lim-4, cwn-1, lin-11, rga-2, dyf-1, dsh-1, ptp-1, arrd-4, cdh-9, vab-15, C03A3.1, ifa-3, T28D6.4, osm-5, alr-1, F47G4.4, Y110A2AL.4,
ptp-3, F38B6.6, ceh-6, sup-37, fmi-1, rig-1, unc-44, bbs-8, eri-12, daf-3, F57A8.1, C32D5.7, aptf-1, mig-10, hbl-1, T14B1.1, spc-1, lad-2, syd-2, syd-1, zig-8, mps-2, atgp-1, sdn-1, F25F8.1,
bbs-1, igcm-2, ncam-1, Y73F8A.5, Y67D8C.9, cdh-3, zchc-1A, C56G2.4, mapk-15, C11H1.7, ttx-1, ncx-3, egl-46, F28E10.1, nrx-1, W03G11.4, rrc-1, lin-59, exc-7, F54E4.3, F32D1.3, daf-19, jac-1, dep-1, hlb-1,
jbts-14, ZK813.5, Y116A8C.3, unc-70, zfp-1, bug-1, miz-1, F59B2.8, pag-3, K09F5.6, sad-1, sax-3, aex-3, C05E11.3, madd-2, tsp-17, ptr-5, unc-3, syg-2, magu-3, Y47G6A.32, ceh-31, mab-20, twf-2, che-2,
C48B4.3, cmk-1, unc-2, F20C5.6, unc-30, egl-30, stn-1, ZK287.1, C35E7.4, stn-2, marc-4, unc-73, unc-24, igcm-4, slo-1, nlr-1, jnk-1, Y97E10AR.1, bbs-2, ddr-2, agr-1, W04A8.4, mec-8, F52B10.3, sup-12

Gene list: muscle cell fate specification (GO:0042694)
